# Propanoate metabolism

Organism: Homo sapiens
Source: miEAA, miRPathDB KEGG mature

microRNAs (5):
- hsa-miR-1255b-2-3p
- hsa-miR-1271-3p
- hsa-miR-378a-3p
- hsa-miR-550a-3-5p
- hsa-miR-550a-5p
